Organism: Mus musculus
Source: Enrichr library MGI Mammalian Phenotype Level 4 2024
Set type: genes associated with a phenotype
Resource: http://www.informatics.jax.org/

Genes (11):
Sh3pxd2a, Trappc9, Cirsr, Capza2, Hey2, Ackr3, H13, Tcf7l2, Foxc1, Ssr2, Prrc2b

Gene list: Abnormal Pulmonary Valve Cusp Morphology MP:0010602
